Disease: Bruck syndrome
Species: Drosophila melanogaster
Database: Alliance of Genome Resources disease annotations
Description: A syndrome characterized by a combination of multiple joint contractures and osteogenesis imperfecta.
Identifier: DOID:0060231
Synonyms: osteogenesis imperfecta with congenital joint contractures
Parent terms: is a arthrogryposis multiplex congenita; is a osteogenesis imperfecta; is a syndrome
Evidence codes: IEA electronic annotation

Associated genes (1):
- Plod (procollagen lysyl hydroxylase): implicated via orthology, IEA based on Plod2 (Mmu), plod2 (Dre)
